GO term: negative regulation of enteroendocrine cell differentiation
Species: Rattus norvegicus
Database: Gene Ontology annotations
Description: Any process that stops, prevents or reduces the frequency, rate or extent of enteroendocrine cell differentiation.
Identifier: GO:7770019
Parent terms: is a negative regulation of epithelial cell differentiation
Regulates: negatively regulates enteroendocrine cell differentiation
Child terms with annotated genes: negative regulation of stomach neuroendocrine cell differentiation (1); negative regulation of pancreatic A cell differentiation (3)
Aspect: biological process
Evidence codes: IEA electronic annotation; ISO sequence orthology

Genes annotated directly (2):
- Pax4 (paired box 4): involved in, ISO
- Zfp800 (zinc finger protein 800): involved in, IEA; ISO

Further genes annotated to more specific terms (3):
Hes1, Mir7-1, Mir7-2
